ECC12
Homo sapiens, Harmonizome dataset COSMIC Cell Line Gene CNV Profiles

A immortal human stomach-derived cell line cell that has the characteristics: Small cell gastrointestinal carcinoma showing creatine kinase-BB and aromatic L-amino-acid decarboxy. Cell growth is slow. (Cell Line Ontology, CLO_0050807)

Set type: cell line
Association: gene-cell line associations by copy number variation of gene across cell lines
Measurement: copy number variation by microarray

High copy number (178):
FCER1A, FCRL6, OR10J5, OR10J1, MROH9, CRP, SNHG28, IFI16, PYHIN1, DUSP23, OR10J3, APCS, TAGLN2, SLAMF8, CADM3, VSIG8, AIM2, OR6K3, OR10K2, OR10T2, KCNJ10, OR10X1, OR6P1, OR6N1, ATP1A2,
OR10K1, KCNJ9, OR6K2, OR6N2, OR6K6, PIGM, CD1A, SLAMF9, CD1B, CD1E, CD1D, CD1C, OR10R2, SPTA1, IGSF8, IGSF9, MNDA, OR10Z1, ZHX3, LPIN3, DCAF8, PEA15, ATP1A4, PEX19, EMILIN3,
CASQ1, PLCG1, NHLH1, MAFB, NCSTN, COPA, VANGL2, SUMO1P3, TOP1, CHD6, WFDC11, WFDC13, CTSA, WFDC6, ZSWIM3, DNTTIP1, UBE2C, SPINT3, ZSWIM1, SNX21, GPC5-AS1, EPPIN-WFDC6, ACOT8, ZNF335, PLTP,
SPINT4, SPATA25, MMP9, TNNC2, WFDC3, NEURL2, PCIF1, EPPIN, WFDC9, WFDC8, WFDC10B, WFDC10A, WFDC2, TP53TG5, RBPJL, DBNDD2, SYS1-DBNDD2, SYS1, PIGT, MATN4, SDC4, ZNF334, ELMO2, NCOA5, MKRN7P,
PTPRT, SLPI, CDH22, SLC35H1, SLC12A5, CD40, STK4, SCARNA15, WFDC12, SEMG2, WFDC5, STK4-DT, MIR3616, KCNS1, TP53RK, SLC2A10, SEMG1, PI3, OCSTAMP, GJA5, SLC13A3, SGK2, L3MBTL1, TOMM34, SRSF6,
NCOA3, ZMYND8, YWHAB, ACP6, BCL9, MYBL2, R3HDML, EYA2, GTSF1L, KCNK15, LOC100131496, PABPC1L, IFT52, LINC00379, JPH2, CCN5, ADA, RIMS4, OSER1, OSER1-DT, LINC00624, MIR19B1, SULF2, TOX2, HNF4A,
FITM2, GDAP1L1, MIR3646, LINC01620, TTPAL, MIR17HG, SERINC3, GPC5, PKIG, ZFP64, DOK5, TSHZ2, CYP24A1, MIR4756, PFDN4, BCAS1, SUMO1P1, ZNF217, CDC73, B3GALT2, CTAGE1, PRRX1, OR6Y1, GATA6, GPC6-AS2,
MIR622, GPC6, SNORD112

Low copy number (2):
- MPRIP (myosin phosphatase Rho interacting protein)
- DEFA10P (defensin alpha 10, pseudogene)
